polyphosphate biosynthetic process
Pseudomonas aeruginosa PAO1, Gene Ontology annotations

The chemical reactions and pathways resulting in the formation of a polyphosphate, the anion or salt of polyphosphoric acid.

Identifier: GO:0006799
Synonyms: polyphosphate anabolism; polyphosphate biosynthesis; polyphosphate formation; polyphosphate synthesis
Parent terms: is a polyphosphate metabolic process; is a biosynthetic process
Aspect: biological process
Evidence codes: IBA biological aspect of ancestor; IEA electronic annotation

Genes annotated directly (1):
- ppk (polyphosphate kinase): involved in, IEA; IBA
